Organism: Homo sapiens
Source: Enrichr library Rare Diseases AutoRIF Gene Lists
Set type: genes associated with a disease
Resource: https://amp.pharm.mssm.edu/geneshot/

Genes (113):
- BCL2 (BCL2 apoptosis regulator)
- DAPK2 (death associated protein kinase 2)
- NGF (nerve growth factor)
- VIP (vasoactive intestinal peptide)
- AGA (aspartylglucosaminidase)
- SCGN (secretagogin, EF-hand calcium binding protein)
- NMS (neuromedin S)
- PDF (peptide deformylase, mitochondrial)
- CHRDL2 (chordin like 2)
- BRAF (B-Raf proto-oncogene, serine/threonine kinase)
- C3 (complement C3)
- GFAP (glial fibrillary acidic protein)
- CBS (cystathionine beta-synthase)
- PIK3CA (phosphatidylinositol-4,5-bisphosphate 3-kinase catalytic subunit alpha)
- TNF (tumor necrosis factor)
- SNRPN (small nuclear ribonucleoprotein polypeptide N)
- ANG (angiogenin)
- NELL2 (neural EGFL like 2)
- MSI1 (musashi RNA binding protein 1)
- NHLH1 (nescient helix-loop-helix 1)
- GK (glycerol kinase)
- POLE (DNA polymerase epsilon, catalytic subunit)
- E2F6 (E2F transcription factor 6)
- NF2 (NF2, moesin-ezrin-radixin like (MERLIN) tumor suppressor)
- IDH2 (isocitrate dehydrogenase (NADP(+)) 2)
- FGFR1 (fibroblast growth factor receptor 1)
- INSM1 (INSM transcriptional repressor 1)
- POR (cytochrome p450 oxidoreductase)
- CASP3 (caspase 3)
- NELL1 (neural EGFL like 1)
- OLIG2 (oligodendrocyte transcription factor 2)
- STAT3 (signal transducer and activator of transcription 3)
- HRAS (HRas proto-oncogene, GTPase)
- NES (nestin)
- LMX1A (LIM homeobox transcription factor 1 alpha)
- POU5F1 (POU class 5 homeobox 1)
- MKI67 (marker of proliferation Ki-67)
- SNCA (synuclein alpha)
- LARS1 (leucyl-tRNA synthetase 1)
- BAX (BCL2 associated X, apoptosis regulator)
- AIDA (axin interactor, dorsalization associated)
- RGS16 (regulator of G protein signaling 16)
- PAFAH1B1 (platelet activating factor acetylhydrolase 1b regulatory subunit 1)
- MMUT (methylmalonyl-CoA mutase)
- NTS (neurotensin)
- NF1 (neurofibromin 1)
- TACC1 (transforming acidic coiled-coil containing protein 1)
- ASL (argininosuccinate lyase)
- VIM (vimentin)
- C7 (complement C7)
- ERAS (ES cell expressed Ras)
- RASGRP3 (RAS guanyl releasing protein 3)
- MOG (myelin oligodendrocyte glycoprotein)
- FABP4 (fatty acid binding protein 4)
- AURKB (aurora kinase B)
- PGP (phosphoglycolate phosphatase)
- MGMT (O-6-methylguanine-DNA methyltransferase)
- MAL (mal, T cell differentiation protein (MAL blood group))
- LRIG2 (leucine rich repeats and immunoglobulin like domains 2)
- MBP (myelin basic protein)
- MAP2 (microtubule associated protein 2)
- EGFR (epidermal growth factor receptor)
- IGF2 (insulin like growth factor 2)
- IL10 (interleukin 10)
- C5 (complement C5)
- ATOH1 (atonal bHLH transcription factor 1)
- LGALS3 (galectin 3)
- NSF (N-ethylmaleimide sensitive factor, vesicle fusing ATPase)
- TARS1 (threonyl-tRNA synthetase 1)
- FGF2 (fibroblast growth factor 2)
- ABO (ABO, alpha 1-3-N-acetylgalactosaminyltransferase and alpha 1-3-galactosyltransferase)
- PSEN1 (presenilin 1)
- PTEN (phosphatase and tensin homolog)
- NEUROG1 (neurogenin 1)
- OLIG1 (oligodendrocyte transcription factor 1)
- MYC (MYC proto-oncogene, bHLH transcription factor)
- SMARCB1 (SWI/SNF related BAF chromatin remodeling complex subunit B1)
- UNG (uracil DNA glycosylase)
- CD99 (CD99 molecule (Xg blood group))
- NDRG1 (N-myc downstream regulated 1)
- TP53 (tumor protein p53)
- NKX2-1 (NK2 homeobox 1)
- SYP (synaptophysin)
- UBE2C (ubiquitin conjugating enzyme E2 C)
- VEGFA (vascular endothelial growth factor A)
- TCF3 (transcription factor 3)
- MIB1 (MIB E3 ubiquitin protein ligase 1)
- CA2 (carbonic anhydrase 2)
- IDH1 (isocitrate dehydrogenase (NADP(+)) 1)
- ELAVL4 (ELAV like RNA binding protein 4)
- SALL4 (spalt like transcription factor 4)
- KIT (KIT proto-oncogene, receptor tyrosine kinase)
- MYCN (MYCN proto-oncogene, bHLH transcription factor)
- PRKN (parkin RBR E3 ubiquitin protein ligase)
- MLANA (melan-A)
- NEUROD4 (neuronal differentiation 4)
- SOX6 (SRY-box transcription factor 6)
- APC (APC regulator of Wnt signaling pathway)
- MSN (moesin)
- GARS1 (glycyl-tRNA synthetase 1)
- EGF (epidermal growth factor)
- CA3 (carbonic anhydrase 3)
- PTTG1 (PTTG1 regulator of sister chromatid separation, securin)
- BIN1 (bridging integrator 1)
- ENAM (enamelin)
- PCNA (proliferating cell nuclear antigen)
- RTN4 (reticulon 4)
- SGCA (sarcoglycan alpha)
- AQP5 (aquaporin 5)
- BCR (BCR activator of RhoGEF and GTPase)
- ATR (ATR checkpoint kinase)
- FZD7 (frizzled class receptor 7)
- IDE (insulin degrading enzyme)

Gene set: Central neurocytoma
